# Spondyloepimetaphyseal dysplasia, aggrecan type ORPHA:171866

Organism: Homo sapiens
Source: Enrichr library Orphanet Augmented 2021
Set type: genes associated with a disease
Resource: http://www.orphadata.org/

Genes (101):
- ABI3BP (ABI family member 3 binding protein)
- ACAN (aggrecan)
- ADAM12 (ADAM metallopeptidase domain 12)
- ADAM33 (ADAM metallopeptidase domain 33)
- ADAMTS2 (ADAM metallopeptidase with thrombospondin type 1 motif 2)
- ADAMTS4 (ADAM metallopeptidase with thrombospondin type 1 motif 4)
- ADAMTSL1 (ADAMTS like 1)
- AEBP1 (AE binding protein 1)
- ANGPTL2 (angiopoietin like 2)
- BGN (biglycan)
- BNC2 (basonuclin zinc finger protein 2)
- BOC (BOC cell adhesion associated, oncogene regulated)
- CACNA1C (calcium voltage-gated channel subunit alpha1 C)
- CCDC80 (coiled-coil domain containing 80)
- CCN4 (cellular communication network factor 4)
- CDH11 (cadherin 11)
- CDR1 (cerebellar degeneration related 1)
- CNN1 (calponin 1)
- COL11A1 (collagen type XI alpha 1 chain)
- COL14A1 (collagen type XIV alpha 1 chain)
- COL15A1 (collagen type XV alpha 1 chain)
- COL1A1 (collagen type I alpha 1 chain)
- COL1A2 (collagen type I alpha 2 chain)
- COL3A1 (collagen type III alpha 1 chain)
- COL5A3 (collagen type V alpha 3 chain)
- COL6A3 (collagen type VI alpha 3 chain)
- COL8A1 (collagen type VIII alpha 1 chain)
- COLEC12 (collectin subfamily member 12)
- COMP (cartilage oligomeric matrix protein)
- CPXM2 (carboxypeptidase X, M14 family member 2)
- CSMD2 (CUB and Sushi multiple domains 2)
- DAAM2 (dishevelled associated activator of morphogenesis 2)
- DCN (decorin)
- DDR2 (discoidin domain receptor tyrosine kinase 2)
- DOK5 (docking protein 5)
- ELN (elastin)
- FAM180A (family with sequence similarity 180 member A)
- FAP (fibroblast activation protein alpha)
- FAT3 (FAT atypical cadherin 3)
- FBN1 (fibrillin 1)
- FIBIN (fin bud initiation factor homolog)
- FLRT2 (fibronectin leucine rich transmembrane protein 2)
- FNDC1 (fibronectin type III domain containing 1)
- GALNT15 (polypeptide N-acetylgalactosaminyltransferase 15)
- GREM1 (gremlin 1, DAN family BMP antagonist)
- HAPLN1 (hyaluronan and proteoglycan link protein 1)
- HAS2 (hyaluronan synthase 2)
- ISLR (immunoglobulin superfamily containing leucine rich repeat)
- ITGA11 (integrin subunit alpha 11)
- ITGA8 (integrin subunit alpha 8)
- ITIH5 (inter-alpha-trypsin inhibitor heavy chain 5)
- JAM3 (junctional adhesion molecule 3)
- KIAA1755 (KIAA1755)
- LAMA2 (laminin subunit alpha 2)
- LAMA4 (laminin subunit alpha 4)
- LMOD1 (leiomodin 1)
- LRRC15 (leucine rich repeat containing 15)
- LZTS1 (leucine zipper tumor suppressor 1)
- MEDAG (mesenteric estrogen dependent adipogenesis)
- MRGPRF (MAS related GPR family member F)
- MXRA5 (matrix remodeling associated 5)
- MYOCD (myocardin)
- NAV1 (neuron navigator 1)
- NFASC (neurofascin)
- NID2 (nidogen 2)
- NOX4 (NADPH oxidase 4)
- NTM (neurotrimin)
- OMD (osteomodulin)
- PABPC5 (poly(A) binding protein cytoplasmic 5)
- PAMR1 (peptidase domain containing associated with muscle regeneration 1)
- PCDH18 (protocadherin 18)
- PDGFRA (platelet derived growth factor receptor alpha)
- PDGFRB (platelet derived growth factor receptor beta)
- PDZRN3 (PDZ domain containing ring finger 3)
- PEAK1 (pseudopodium enriched atypical kinase 1)
- PENK (proenkephalin)
- PHLDB1 (pleckstrin homology like domain family B member 1)
- PODN (podocan)
- POSTN (periostin)
- PRELP (proline and arginine rich end leucine rich repeat protein)
- PRRX1 (paired related homeobox 1)
- PTGIS (prostaglandin I2 synthase)
- RBMS3 (RNA binding motif single stranded interacting protein 3)
- RFTN2 (raftlin family member 2)
- RHOJ (ras homolog family member J)
- RUNX1T1 (RUNX1 partner transcriptional co-repressor 1)
- SCUBE3 (signal peptide, CUB domain and EGF like domain containing 3)
- SEMA5A (semaphorin 5A)
- SERPINE2 (serpin family E member 2)
- SGCD (sarcoglycan delta)
- SHROOM4 (shroom family member 4)
- SLIT3 (slit guidance ligand 3)
- SSC5D (scavenger receptor cysteine rich family member with 5 domains)
- SULF1 (sulfatase 1)
- SYNPO2 (synaptopodin 2)
- THBS2 (thrombospondin 2)
- THY1 (Thy-1 cell surface antigen)
- TMEM119 (transmembrane protein 119)
- TNC (tenascin C)
- VSTM4 (V-set and transmembrane domain containing 4)
- WTIP (WT1 interacting protein)
